Organism: Homo sapiens
Source: Probes & Drugs

Targets (4):
- CYP2C9 (cytochrome P450 family 2 subfamily C member 9): biochemical pActivity 5.4
- CYP3A4 (cytochrome P450 family 3 subfamily A member 4): biochemical pActivity 4.71
- CYP2C19 (cytochrome P450 family 2 subfamily C member 19): biochemical pActivity 4.87
- NT5E (5'-nucleotidase ecto): biochemical pActivity 7.72; cellular pActivity 7.69

Compound: CD73-IN-2
